Organism: Rattus norvegicus
Source: Rat Genome Database disease ontology annotations
Evidence codes: ISO sequence orthology

Genes annotated directly (1):
- Gpihbp1 (glycosylphosphatidylinositol anchored high density lipoprotein binding protein 1): ISO from OMIM; ISO from ClinVar PMID:16199547

Disease: familial GPIHBP1 deficiency
A familial chylomicronemia syndrome characterized by refactory fasting hyperchylomicronemia, and elevated plasma triglyceride levels that has material basis in homozygous or compound heterozygous mutation in the GPIHBP1 gene on chromosome 8q24.3.
Identifier: DOID:0111420
Synonyms: familial glycosylphosphatidylinositol-anchored high density lipoprotein-binding protein 1 deficiency; GPIHBP1-RELATED CONDITION; hyperlipoproteinemia type 1D; hyperlipoproteinemia type ID
Parent terms: is a familial chylomicronemia syndrome; is a familial lipoprotein lipase deficiency; is a Hyperlipoproteinemias
